RNA-binding protein and cell line: PPIG HepG2 (part 1 of 2)
Species: Homo sapiens
Database: ENCODE eCLIP, as collected in the RBP Gene Set Collection v1.0
Content: genes whose RNA carries reproducible eCLIP peaks of the protein in the named cell line

Bound RNAs (4647):
TCF3, ABCA11P, TEDC1, FNIP2, LRP5L, NCKIPSD, ZNF512, TSR1, DMTN, ATP8B2, UHRF2, ATG101, DHX35, GDAP2, ZNF33B, HES1, CHEK2, KIF2C, DDIT3, ALOX12P2, C8orf82, WASH9P, TPI1, POLR2G, ATAD3A,
R3HDM2, CLASP2, SMPD4, SIRT5, SH3BP4, VPS41, MED13, CAMKK2, MYBL2, FBH1, PPIL3, INO80D, RAD54L, MAPK8IP3, ARIH1, CUL7, PSD3, ZRANB3, PUS1, TERF2, FANCD2, CAMK2D, SYNGAP1, UNC45A, UCK1,
MORN1, CEP131, ENC1, REX1BD, CCNH, ARF1, BIVM, ANKLE2, IGF2R, RCCD1, CTNNB1, CERK, ZGPAT, AK3, MIR939, ANKRD9, ASCC1, RETSAT, COL9A2, PAWR, PRMT5, TRAK2, SRPK1, PHF3, INPP5E,
CDK19, RTEL1, MIR4721, SEC16A, PRKAR1B, EGFL8, CSNK1E, RNPC3, SPSB3, ETF1, TJAP1, CYP4F11, EEPD1, ERBB3, NOC3L, PCBP2-OT1, ATP2C1, FBXO22, SRSF5, ZFAND1, ANAPC2, PPP2R3B, RAB5C, PPP1R16A, PDXDC2P,
SLU7, ANO8, CHD8, PPP1R35, NFIX, AKT1S1, NAA25, IFT140, EMILIN2, ANKRD27, MCM3, CUTC, SCAMP2, CAMSAP2, SMPD4BP, CLUH, OSBPL3, TSNAX-DISC1, LSM14B, EIF4A3, TMEM141, ARPIN-AP3S2, MRPL19, RALGAPB, AGFG1,
PITPNB, GSR, HDLBP, HAGH, ERCC5, NUP93, SRSF10, KCTD15, WDR90, SUZ12P1, TCEAL4, PASK, FLOT1, ADIPOR1, EVL, DPP4, DNAJC17, CDC123, NAB1, STK35, HABP4, STAT5B, FNDC3B, STK11IP, ARMC6,
ADAM17, FARSA, UNC13D, HIP1R, CDT1, TNPO1, L3MBTL2, RTF2, NDUFAF8, NUP205, STIM1, CAPN7, CC2D1B, NONO, SNHG3, RAD51B, LRRC41, TRA2B, DDX19A, EOLA1-DT, HSD17B7P2, CTIF, IMMT, TMBIM1, RNU6-9,
INTS6, TTC21B, FBXW5, TRAP1, APBA3, ATF2, FOCAD, UBA6, ABCC5, ARHGEF17, PSMB1, IGF2BP2, ADSL, SCARB1, PPP1R37, TSPAN4, EPS15, PCIF1, CCT3, NR0B2, SLC7A6OS, VEGFA, POLG2, NPHP3, WDR77,
GGA3, PIGO, MCRS1, NT5C3B, UBE2J2, DNAJB2, RBBP7, ZBTB7A, MED14, SLC2A6, NFATC3, C2orf72, NCAPH, CTC1, GOLGA8B, NUP160, MPDU1, DCAF11, NCBP1, GATAD1, CASP2, ATP6V1G2-DDX39B, WIPF2, SF3A1, USP5,
RMDN3, ADD1, PIK3CD, SMARCA4, SLMAP, HLF, LMBR1L, PSMD12, RPAIN, BBS9, POLR3D, PARP2, ZKSCAN8, AGK, TUT4, BCAT1, TRIB1, CTPS2, NAV2, RAB18, TTC31, CHKB-CPT1B, VIRMA, MIR6814, GMPPB,
ULK3, RABEP2, EMC1, PLEKHA7, ATXN10, CAPN1, STX2, EPS8L3, ANKLE1, EXOSC2, TRIOBP, DSP, PARD6B, NDUFAF7, ANAPC1, NDUFS1, DPF2, CNBP, ARPC4-TTLL3, SH3GLB2, RNF216, CAMTA2, KLHDC2, PIDD1, SHFL,
TJP2, SFI1, CCDC22, STRN, PPFIBP2, MAP3K14, ATF7-NPFF, B4GALT3, LRRC75B, TMEM144, CCNE1, GRTP1, UBE2D2, LGALS8, HSDL1, EXD3, KRT19, PHLPP1, BCL2L2, PHF8, HNF1B, MYO1B, PILRB, VRK3, SLC4A1AP,
LCN12, HDAC5, PLEKHM2, KLC4, WEE1, PRIM2, EPHB4, EED, PFN1, RAB4A, WDR5, CRTC1, GTSE1, DHX16, NFATC2IP, INPP5B, PLSCR3, CSNK1D, LRRC59, CNOT1, GEMIN2, SPIRE2, PXN, RBM19, TMEM242,
GIGYF1, SCFD1, SRP54, PHPT1, PIPOX, SNHG32, PLEKHA1, GGA2, FKBP3, SLC2A4RG, SPIDR, URB1, ANKRD36, DMXL1, CHMP6, FTCD, CCDC34, HNF1A, PPP4R4, NCR3LG1, KAT6B, FAAP20, CFAP298-TCP10L, FASTKD4, LDHD,
TBC1D24, MTMR4, HDAC3, LANCL1, TAF6L, CLEC16A, TYK2, NAPG, PSMC4, RGS12, UTP20, ADGRA3, RBFA, GCAT, CIT, SLC35H1, SS18L2, INTS4, PTS, HEATR5A, SLC25A29, PM20D2, FBXL20, ECHDC1, AP2A2,
ENO1, RAB28, TNRC18, RAP1GAP, MCF2L, RABGEF1P3, CLTC, PAK4, MBD3, NASP, ATP6V1H, GLOD4, CRELD1, SEC23IP, MEGF6, C11orf98, SPPL2B, WDR70, METTL26, IL18BP, RAB2B, KMT2B, NRSN2, MAP2K3, GPAA1,
GOSR2, RPS6KB1, ENTPD5, HNRNPL, POM121, DHX37, CACNA2D4, SNHG12, AHCYL1, BCL2L12, CYP4F27P, CDC27, CTDNEP1, CDC37, ATIC, PCNX3, THAP4, MARK4, SPICE1-CFAP44, CEP170, WDR45B, SMYD2, MED4, ATP9A, RUSF1,
TBL1XR1, NUDCD3, USB1, ZNF76, VIPAS39, CDCA4, NDEL1, SPAG9, PFKL, MCRIP2, RSRC1, PARP10, SLC7A5, COL27A1, ACSS1, NECAB3, NARF, TNIP1, P4HA1, SEC23A, GXYLT2, IPO4, RTCA, EIF3B, HOMER3,
IQSEC1, MPHOSPH9, BCOR, NGDN, FUBP3, LRRC47, CHKA, CCDC144NL, USF1, AP4S1, KDM2A, MED12, SNF8, GARRE1, DIP2A, APLP2, NBPF1, TCFL5, COMMD4, CSNK1G2, PDLIM7, HEXD, TNFRSF10B, INPP5A, EXOSC1,
CRYZL1, KPNA2, NAA16, NSUN4, YTHDF3, MRE11, ASAH1, STRIP1, CRYL1, STYX, ALDH1L1, COL16A1, SF3A2, SPIRE1, RNU6-31P, ZDHHC7, SLC7A2, VPS28, KIDINS220, RHOBTB1, SPNS1, CALCRL-AS1, GSTK1, DUSP11, USP18,
GPX4, RFXANK, PCSK7, COASY, EIF2B5, CFI, LUC7L2, PTBP1, TRIM24, FNTA, REV1, SECISBP2, SLC38A10, NR1H4, MTCH1, RASSF4, CAPRIN2, ZNF224, P3H1, PPP1R13L, MIDN, TMEM120A, EFEMP2, TRO, DPH7,
RABGGTA, CAMK1, F2, PYGB, GTF3C5, MGME1, FUS, CRACR2B, PAGR1, TUT1, DENND4B, SENP3, NRF1, RUNDC1, DOCK1, RAE1, CTSH, SHQ1, PTGES2, TTC38, CROCC, RNF103-CHMP3, ASB6, LIN52, NAGPA,
ANKRD12, PKD1P6, C1orf122, USP48, RSPRY1, SERPINF2, PCK2, MBTPS1, KDM5C, PROC, SF3B1, SCMH1, TPM1, MOV10, SIDT2, ZNF700, MTG2, PPP4R2, OGFR, IDH1, UBR1, WDR62, PUM3, ACADS, PLRG1,
SBNO1, AGAP3, MIEF1, SCN1A, SPAG16, MAPKAPK2, SETDB1, TTC19, ASH2L, MRPL21, NT5C2, RPL10A, MBNL2, UCKL1, PHTF1, MCRIP1, ARFGAP1, ZNF529, ZNF638, ABR, CCDC47, KHDRBS1, PPP5C, FOXM1, RASGRF2,
MROH1, CAPN15, CCDC88C, AAMP, FOXO3, EFTUD2, CNPY3, SVIL-AS1, POC1A, INTS3, DOCK5, SLC38A3, GMDS, USP19, JMJD7-PLA2G4B, PWWP3A, MIA3, ITGA1, DARS2, PPP1R8, MCTS2, ORC4, ODR4, PAN3, ENPP1,
YBX3, DUSP3, DDX3Y, ACAA1, SPATS2L, CCDC9, GSS, TRAK1, RAB11FIP3, PTPRA, VPS37D, PCMTD2, RPUSD4, BRMS1, ARHGAP39, KIFC1, BUB1B, AP2B1, AGRN, VMP1, UBAC1, HMGN3, TRIM50, U2, ASB7,
RNF40, NUP214, NMT1, AKR1A1, SLC25A39, TMEM18, CAPN10, SDHA, IST1, SH3BP5L, SSC4D, XPO7, PTMA, YAP1, GATAD2B, BUB3, B9D1, NOMO1, DPY30, UBA3, SUN1, GLS, RUBCN, SELENOO, HES6,
CCNC, ARHGAP11B, TAOK2, OAF, ABCC3, MKS1, ARVCF, RFC4, GTF3C1, PEX16, TNFAIP3, ESPN, TOX4, SYNRG, UQCRC1, GLDC, ZFTA, PDE4C, PHF1, PTK2, AIRIM, DDX11, COPZ1, GTF2IP23, ENGASE,
DLST, NAT9, NUP85, TMC6, DNM1L, RSKR, VPS37A, CERS2, PEX19, EPS8L2, HDAC6, ATAT1, GCC2, SEC31A, EMC9, SGSH, SPON2, NADK, DLG1, MADD, CCDC18-AS1, SEPTIN2, VPS13A, SNHG25, LCORL,
DENND6B, SELENBP1, ADAT1, PARP4, BRPF3-AS1, CRYBB2P1, PLOD3, ATP5IF1, IFT52, RAB35, SUPT16H, CDK16, UHMK1, UGGT1, CNOT3, EIF2AK4, ULK1, UBA2, RAPGEF1, RNU6-32P, SENP3-EIF4A1, DRG2, PTPRK, ECSIT, TMEM50B,
SMYD5, NOP56, PHACTR4, CFAP97, RNF213, PAK2, PEX10, MYL6, DDX49, RHBG, C3, MTA3, BANP, SBNO2, C8orf33, UQCC1, MRPS26, TAF6, ENAH, MTG1, RBL1, MAP3K7, MFAP3, ABHD3, ILKAP,
RIOX2, DPP3, POLR1A, CASC3, ZNF7, EWSR1, ATP9B, PLEKHG2, NUP98, CDHR2, AATF, PTPN18, ATG7, RBM10, AAAS, ARHGEF11, SUZ12, GALT, TOP1MT, EHMT1, ARHGAP32, TIMM50, PIAS2, PLEKHA6, SH3BP1,
CKAP5, ANGEL1, PAH, BLTP2, MAPK12, UTP18, PI4KAP1, ZNF670-ZNF695, ATAD5, TRIM8, ZNF675, SLC35D4, NAT10, LZTS2, RNF215, ZNF778, HOOK3, SEMA4C, TADA3, NOL8, KIAA1671, STRBP, ASPH, SH2B3, ZNF117,
DHRS2, KRI1, TMEM256, RSF1, ADAM9, EIF3D, BLTP3B, PBRM1, SGSM2, ABHD17A, SYVN1, SFXN2, DUS2, STARD4, NPHP3-ACAD11, CDK1, NDRG3, FTO, TMEM44, PRELID2, ALDH5A1, BLTP3A, CCDC183, ALYREF, CHD7,
IP6K2, SNRPN, MRPS5, GORASP1, ARPC1B, KIF16B, ILF3, DHX36, RRN3, PABPC4, TTLL12, FBXO11, FAR2P1, CTNND1, ANKRD18A, SMTN, ARHGEF2, SLC7A5P2, BCAS3, HRAS, CLCN6, SNRNP27, UBAP2L, ACAP3, TM9SF1,
STK4, SETD6, PHF20, MEF2B, EPG5, BABAM2, MBOAT7, TTLL3, FRMD8, MGAT5, NDUFA10, VAMP2, PGM1, BMS1P4, HUWE1, NAALADL1, PKD1P1, GRK5, VPS4A, DHX30, XGY2, EIF4G3, ZFAND2B, ANKIB1, USP20,
DDR1, CCT6A2P, CADPS2, CHD1L, MACF1, SRCAP, IL1RAP, GRIPAP1, SPECC1P2, CEP164, CEP192, PCGF2, SLC38A12, ARFGAP3, PWP1, FAM117A, NXN, CEP152, RGL3, WDR26, CHLSN, MAT2A, TXNRD1, HDAC4, ATP5F1B,
DNMT3A, CDAN1, MRPL2, RASA4EP, ANKRD36C, DLC1, ARID3A, WDR3, RPL3, TBCB, CREBZF, CABLES1, ATXN7L3, N4BP2, NDUFB8, SH3BP2, LRIG1, KLC1, BCAM, SAT2, CCDC200, ITPKA, OSGEP, PNKP, INTS10,
SEPTIN10, HPS4, CAT, MED8, SCAF4, PLEKHB1, TPT1-AS1, PRPF40B, ACADVL, WDR6, METTL21A, GNAI2, ACTMAP, THOP1, ARHGAP18, PCSK6, RAPGEF5, LRCH3, ZNF598, GAA, TIMM17A, FLNA, TTYH1, LMNB2, BCAR1,
NOP9, MCTP2, PCK1, PVT1, CHMP7, RCC2, PNCK, PKD1P2, MKNK1, HNRNPH1, ATM, TP53, SARDH, TESC, CNDP2, ATP6V1B2, DMWD, BRD1, AP5S1, SHB, CHRD, UBTF, KMT2C, C8orf76, MCM4,
ELP3, PLEKHG3, UBE4B, PPP4C, MXD1, FAAP100, ORC3, SNRPB, ALS2, SLF2, SF3B3, AARS2, DYNLT1, SLC19A1, KALRN, ARMH3, MIR3916, MYRF, SEPTIN8, SYN3, MZF1, ZXDC, RUFY2, WDR24, MTREX,
UBC, PA2G4, ZNF606, KANSL3, KAT8, SRP68, WARS2-AS1, COA1, EXOSC9, SGSM3, HMGN1, ARNT, RBM6, TIMM10B, ZNF362, SLC12A9, UTRN, ITGA2, RPTOR, MAP4K3, SOBP, BORCS7-ASMT, ANAPC5, PPT2, MIR6789,
ACP2, ASXL1, RUVBL2, TRABD, MYH10, RBM17, HEXA, PDXK, PI4KAP2, FOXP4, STIMATE, C4A, TNIP2, ADARB1, TPGS2, DXO, DIP2C, CBFA2T2, PPP1R7, SNHG29, IDH3B, VSIG10L, ETNK1, ATAD3B, RBM33,
RNH1, HERC2P3, USP22, LZTS3, SRRM1, SHC1, LINC03037, ARHGEF1, KHSRP, XNDC1N, CDK2, PDE8A, SMG1P6, CELF1, SCP2, DARS1, RFLNA, YY1AP1, NOMO2, MARK3, TSTD2, LRPAP1, TMEM87B, MAN2C1, SLC25A28,
STARD3, MIR1227, NLE1, RPS6KA3, ALMS1, RHPN1, XRCC1, C19orf48P, RIC1, CEP104, MED24, RARS2, ORC2, EEF1AKMT3, KIF23, RAB24, ANKRD17, GNL3L, RHOT2, STX16, PDXDC1, RASSF1, ERBIN, AKAP13, PRICKLE4,
RPL28, GTF2IRD1, SERINC2, RCC1L, RXRB, ZNF384, SLC25A26, ARMC8, CEP170B, SLC47A1, PMS2P3, CFAP298, TMEM184A, WASH8P, CCDC9B, RBM3, FCHO2, PC, EDEM1, SLC2A8, ITGAV, SPINDOC, RABGAP1L, LENG8, NINL,
MAHAC, HSD11B2, TMEM135, NPHP4, OPA1, HELLS, CHEK1, PKP3, BBS2, LEMD3, CENATAC, MUTYH, SORBS1, RIC8B, PLBD2, KAZN, SLC26A6, CDC42BPB, PTPN1, HGD, MCM8, LINC00106, RNF144A, STIL, DECR2,
UBE2Q2P1, MRNIP, AAK1, CLTCL1, KDM6B, MYOM3, NUDT8, AMPD2, INO80B-WBP1, PABIR2, TADA2A, TEX2, SNRNP25, CDCA2, RAB6A, ABCE1, SIRT2, LIMK2, RFC2, TNRC6A, PEX26, TCF7L2, PIKFYVE, GNPTG, TYW1,
MRTFB, PPP6R3, PARD3, WDFY2, USP7, BAP1, DUSP16, NOP2, ABHD16A, ITSN1, KIF13A, WDR1, LDLR, PABPN1, PKDCC, PPHLN1, FANCI, SLC38A2, ZNF783, NUMA1, PRKCSH, RFFL, DNHD1, ZFC3H1, OCRL,
SH3YL1, NARS2, GCH1, PRIM1, STX10, MRI1, CEP85, CYP27A1, PSME1, MPI, PPRC1, DCP1A, ZNF292, CAND1, FMR1, ZDHHC8, WASHC2C, SOD2, RSBN1L, RUSC1, MAPK7, USP25, NEK10, FST, H1-10,
ZMIZ2, TOP2B, AVPI1, PHLDB3, ST3GAL4, TMEM94, PKD1L2, AFG2A, AACS, SPTLC1, FAM53B, PLEKHO2, LPIN3, OGDH, IKBKB, PLEC, SLC43A1, INO80E, JADE1, BCCIP, COMT, TFR2, RBM14-RBM4, ACTN1, TSC22D4,
SUMF2, CHCHD3, MEGF8, SGK2, FAM20A, LMBR1, SAT1, CCDC57, TINAGL1, CCDC120, MAU2, SNX1, CELSR3, PLXNB2, DDX17, PELI1, PI4KA, SLC2A9, TMEM219, CYFIP2, MIR924HG, MAFG, SLC22A31, CDK11A, SLC35E3,
MRPS25, FDX2, TMEM245, CDCA7, CHMP4B, GRB7, OGA, MUS81, WHR1, AIF1L, DDX51, ARHGEF7, PDXDC2P-NPIPB14P, RETREG2, DHDDS, ABCD3, TK1, MPND, FBL, ACIN1, PEDS1-UBE2V1, ANKRD28, RHBDF1, AXIN2, WHRN,
DCAKD, NIBAN2, PALM, THTPA, ABCF1, GDF15, SETD2, RABGGTB, SNX4, DESI1, ARHGAP33, EIF2AK1, MGAT4B, PCBP2, CPT1B, RAI1, CUEDC1, SNRNP40, TDRD7, JPT1, FGL1, TRMT2B, TRNAU1AP, ACSS3, PCYT1A,
RFC1, WDR13, TRIM65, ARHGEF16, PLEKHG5, MAP4, HSF1, TCEA3, TMEM106A, RABGAP1, CHMP1A, SETD4, MTFR1L, IL1R1, SAMD4B, MXRA8, TENT4B, SUCLA2, MDP1, METAP1, FAM13A, GFUS, NFAT5, SIRAL2, SDHAP1,
PUS10, SAR1A, TOP3A, FARP1, FOXRED1, NPDC1, KRABD3, CLIC1, BIVM-ERCC5, PHF13, RNF43, GPAT4, CEP43, E2F1, OXNAD1, RBCK1, CTTN, CEP350, ARHGEF3, TVP23C-CDRT4, GET4, MDC1, SLC26A11, ACO2, SIK3,
STK3, CDK3, VPS51, CWC22, HAUS4, GSE1, TTC39B, GHRLOS, DZIP1, MRPS18A, PIH1D1, AK4, SLC38A1, SMARCC2, CLUHP3, TMTC4, GMNN, TMEM59L, COQ4, AGO2, WRAP73, TRPT1, GALE, ENKD1, HGSNAT,
SNHG7, FBXL6, ATXN1, SRP54-AS1, PSMD9, NDOR1, SRSF1, MDM2, TRIM27, DUSP22, CCDC88A, FHOD1, NDST2, UFM1, URM1, CTBP1, SMC6, TRIM15, ACAD8, CES3, CSF3R, ZNF518A, DHPS, FYCO1, AIFM2,
TXNRD2, PRKRA, EML3, GTF2IP7, CAMK2G, TBC1D20, TPCN1, FBXW11, CCHCR1, PTAR1, ACBD4, SLC30A10, CCDC142, OSGIN1, PIAS4, ISCU, CBFB, SCML1, WDR46, PLOD2, KIF5A, DLEU1, NHLRC3, MLXIP, NPC1,
RARRES2, NT5DC1, RNF126, EEIG1, DDX41, LAMB2, VPS13D, BCR, LRCH1, PBX2, NACC1, LMAN1, HNRNPUL2-BSCL2, AJUBA, SLC25A44, ECH1, PUM2, CRK, SPACA6, SYNCRIP, STUB1, USF2, PINX1, TENT4A, FIRRM,
GTF3C2, MRS2, RRBP1, BORCS8, DBN1, SOAT2, WASH3P, ZNF747, PTPRU, NR2C2, PSPC1, RBP4, TOR1AIP2, POLR2C, C2CD2, SLC29A1, RBM41, CCZ1P1, CCNYL1, GNL2, BNIP2, NCKAP1, AMFR, UPF2, JMJD8,
RFC5, MICALL2, FBXO31, IK, OGFOD3, EPHA2, OTULIN, ALKBH2, CHDH, LBHD1, PCYT2, QSOX2, MTMR12, PCMT1, POFUT2, PSMD3, BRD8, PCLAF, PARN, NUBP2, DHRS1, SCN9A, MSI2, SASH1, SAMM50,
BPIFB2, COQ8A, WDR37, EEF1AKMT2, ABHD12, DAP3, ASAP3, WDFY1, SMC1A, SHMT1, CENPK, CCSER2, MAP3K2, IQGAP3, FMO5, CHN2, CHMP4A, STK38, METTL25B, RBL2, NFKBIZ, COMMD10, ALDH3A2, KIF5B, BNIP3L,
SEMA3B, COLGALT1, TTC7A, KMT5C, UBE4A, NSUN5P2, BIRC6, TCF25, AGER, DYNC1H1, SNW1, CDK5RAP3, DNAAF5, PLIN3, NUP188, NSMF, PRRC1, CYP4F12, DDX1, DDX12B, ARMC5, MRPL55, UBAP2, GNL1, UCK2,
PIK3C2A, PTMS, SRRM2, ACTR5, FOXP1, SMG1P5, RBM15, GOLGA3, TMEM165, ESYT1, KDM6A, HSD17B12, ENO3, SLC67A1, MHENCR, MIB1, CFAP410, PTGES3L-AARSD1, KYNU, HMG20B, RFX3, RIF1, TRMU, PPP1R3E, SLC2A11,
SSR1, LCAT, NBEAL2, GTF2H4, ARHGAP1, BAIAP3, SPECC1L-ADORA2A, SCAPER, ORMDL1, SNX17, HP1BP3, CPT1A, SGTA, PIGQ, ZMIZ1, OVOL2, GAK, MYO9B, SUMF1, FLII, NMD3, DOCK7, DDRGK1, ELL, GNAS,
SNX5, KLHL21, ATG4D, AKAP1, PGK1, TXLNGY, PSMA4, TTF2, RANBP2, PRPF40A, TET3, TLE1, FDPS, GREB1, PELP1, MYBBP1A, ZRANB2, USP13, SIRT6, MIR1292, CD46, WDR97, ATXN2L, PRDM10, SLC23A2,
NDUFS7, KHK, PTOV1, MIR6848, CLSTN1, HYCC1, FHIT, UQCRC2, SETD5, LASP1, POM121C, SMG7, RNF166, POLR3E, SOS2, LMAN2, PRPF19, DNAJC11, TMEM256-PLSCR3, KDSR, RER1, NAPA, KRABD4, TMEM39A, SPTBN1,
MAGI3, SNRNP70, NDUFAF5, VPS25, ITPRID2, UBE2G2, PNPLA3, TRAPPC9, MPRIP, JMJD7, TBC1D4, TBC1D23, C1orf174, ERBB2, RUFY3, SACK1G, CLASP1, COQ8B, DAGLA, TDG, RBM39, TCIRG1, ALKBH6, AP1B1, CHTOP,
RUSC2, ARFRP1, DDX3X, PRMT2, WSB1, DOCK6, AMDHD2, CCDC61, HADHA, SORBS2, C21orf58, ARF5, FARP2, ATP6V0A1, EDC3, RASSF7, TOM1L1, RRP7A, ANKS4B, SPCS3, USP24, SOCS7, GART, ZNF248, DHX38,
EPB41L1, EIF4G2, CASP10, NPSR1-AS1, POLR2A, ABCC2, U2AF2, GSDMB, PRKCD, MC1R, CANX, DVL3, RALY, ACTN4, DHRS3, GOLGA8A, TANC1, DDX27, ATP6V0B, PEX14, GSTM4, GOLGA1, SEC14L1, YAF2, COL9A3,
CRIPT, ATP11A, FBRSL1, ZNF445, LMTK1, LRBA, ARAF, AGFG2, NAXD, SSRP1, MTSS2, MAEA, FAT1, SNHG11, HNRNPH3, RELCH, COG4, SIN3A, ERCC1, PPP4R1, MDH1, PGS1, SMYD4, PHKA2, ZFYVE21,
NUSAP1, PDZD8, LCMT1, KDM4B, CPSF6, PHRF1, PRKAB2, LPP, LARGE2, ZNF563, ENTPD2, WWC2, FREM1, RASA2, LMTK2, SUGCT, SLTM, PKP2, SRRT, SIPA1, NUDC, COL6A1, GOLGA2, DPY19L1P1, USP8,
RPIA, NAGLU, AFMID, FPGS, DENND6A, ZNF704, RRM2, HNRNPDL, WRAP53, FHIP2B, YIF1B, MIR6837, UBE2A, CHID1, CCNL1, TMX3, DENND1A, SLC39A7, NUMB, COX4I1, ASGR2, CHKB, POLQ, MED17, MORC3,
PET100, PRPF31, PRKCZ, MICA, HCFC1, INCENP, DHX8, NAA15, CFDP1, DRAP1, PAM16, KIF18B, EML2, HARS2, CNPPD1, ADAR, MATCAP1, CNTLN, AIFM3, CIRBP, PDCD6, MALT1, PTPRH, GBE1, PSMA5,
PBXIP1, DST, POLD2, STAM, INVS, AMBRA1, SHF, CYB5R3, CCS, PLXNA3, POLR2J4, PPT2-EGFL8, SF3B2, SLC30A6, CLN6, CNTROB, RELT, CSK, DCUN1D4, DDB1, LPCAT4, FGFR3, HSD17B4, KPNA6, PACSIN2,
TOMM40L, ISYNA1, MST1P2, CENPO, BRD3, MRPL28, RPAP2, ACSL5, AP3D1, ADAM15, MKNK2, PKN3, MAP2K2, NKD1, TGFBR3, MAP4K4, TXN2, TBC1D7, GTPBP4, TRIM47, MIDEAS, CLCN2, ZFTRAF1, HGS, GPBP1L1,
SLC9D1, PLEKHJ1, FOSL2, WWTR1, FZR1, SEC24D, STX18, NFKBID, PVR, CDK13, TERF2IP, MCCC1, FGFR4, DVL2, COPG1, PLD2, TLK1, KANK1, HDHD3, ROCK2, ATOSA, VPS8, HERC2P2, VPS33B, PRKD2,
DDX55, ANKZF1, AFDN, VAV2, CRYZ, SMARCA2, STX4, KDM5B, GASK1B-AS1, FNDC3A, PLEKHH1, ZFHX3, RBM5, HAUS6, FAM219B, FLVCR1, LAS1L, SERPINB6, DGCR8, C6orf62, MRTO4, MRPS15, PITRM1, TXLNA, EXOC4,
XPO5, CPSF1, CLCN7, RRP7BP, SLC25A25-AS1, TRIM25, SSUH2, NDE1, BRD4, RNF10, SNHG14, WDR12, SOCS1, RPL7A, PLA2G4B, PCMTD1, MYO19, ATP2A1, CRAMP1, NDUFV1, SGPL1, PACS2, ANKFY1, GBA2, DMPK,
UBXN6, RBP5, SUPT7L, SPATA2L, MYLK, CTU2, MPV17, LSP1P4, ABCF3, STK25, MIIP, HAAO, MDN1, PCNT, MMD, BLVRA, AGAP6, NDRG2, NCAPG2, MIR6729, EME2, CYTH2, STXBP2, TP53BP1, SSH1,
CROCCP3, DENND10, DCBLD1, IBTK, NXF1, MTAP, DDX12P, TM4SF5, NOL9, NFKBIA, ELP2, CRIP3, CSNK1A1, CORO7, DAB2IP, SNX29, TTI1, SLC3A2, PACRGL, ZDHHC9, MCM2, FKBP10, SFXN5, CYP4V2, LARS1,
CCNF, NIT2, TRMT2A, IGF2BP3, EIF1, NOP58, MMS19, HOOK2, SSH3, SERGEF, GGT7, TAF1D, ATP2A2, ZMYND8, ZC3H7A, IDH2, ZNF335, SAP30BP, FER1L4, IMPA2, IKBKG, PMM2, RAB11FIP4, PSMA6, EXOC6B,
DBF4B, SMG1P1, DCAF8, SETD1A, TP53I3, KLHL22, NUP42, TARBP2, PPM1H, HES4, ABL1, ERH, ZNF254, ZFYVE26, HSF4, LMNA, PIEZO1, GAMT, ZNF526, PCCA, ACAP2, AFG3L1P, UBE3B, STX5, MLF2,
SKIC2, URI1, TNPO2, PLOD1, GPR108, PNISR, PAFAH1B1, PANK4, MIR6769A, IGHMBP2, IREB2, MTHFR, RPRD1A, EP400, TPM3, WDR55, CYFIP1, DIS3L2, DCTD, RIC8A, ACACB, RGL2, TUBG2, GCN1, SIN3B,
SF3A3, TAMM41, PSMB2, ANXA5, CABIN1, SMARCB1, TRAM2, NCAPD2, SLC25A1, MAP3K3, NEDD9, CERCAM, SLC7A6, FAH, RBM28, WFS1, CRIM1, CPAP, NFE2L1, EXOSC7, NRDC, TEN1-CDK3, MED16, RBM25, PDS5A,
ERCC2, RALGPS2, OTUD6B, TXLNG, GEN1, BRWD1, MCCC2, CIZ1, MIB2, LRP11, CAMTA1, NBAS, GTPBP1, TOP2A, NEK6, OPLAH, ABCA7, DNAJC9, RBM27, CTDSP1, NIPSNAP1, IPO5, SLC1A2, ACTR3, TBX2,
VCP, ASGR1, GCDH, ADIPOR2, MBNL3, ZNFX1, MLYCD, CPN1, RING1, FAM177A1, MICAL3, ZNF8-ERVK3-1, HEATR3, IFI35, NDUFA11, PPP1R12B, SREK1, RETREG3, ZNF512B, UAP1, HNRNPUL1, BRAT1, FCSK, ERC1, LUC7L3,
CHD3, TOM1, SLC35B1, ELMO3, PTPRS, TMEM9, MALRD1, GMPR2, TXNIP, LRPPRC, C20orf96, RAB8A, POLA1, PMF1-BGLAP, MARCHF7, COPA, WBP4, TBC1D16, ACOX2, PCCB, CDC6, FKBP8, IWS1, TUBGCP4, RAF1,
PDCD7, ZNF653, CWC25, AFG1L, GLYCTK, UBE2Z, NR5A1, SF1, BBX, SQSTM1, UNKL, SLC9B2, OSBPL2, SULT1A2, PSRC1, ATP5F1D, NREP, MED29, OSBP, NUP43, NOM1, POLR2B, FBXL15, XPO6, PLEKHH3,
GTPBP2, SMG5, RNASEH2C, REV3L, BRCA1, GPATCH2, SLC35E2B, ANKMY1, CPOX, FTSJ3, CEP295, DDHD1, NCOR1, HNRNPM, SOX12, COG3, TMCO6, SRSF3, MIEN1, ASB1, NPLOC4, TBC1D17, RCC1, MAP3K4, CLSTN3,
CHUK, ARSB, KATNB1, ZNF337, CDC16, NOL4L, SS18, DDB2, QRICH2, L3MBTL1, SLC11A2, WDR27, KCNAB2, FAM50A, NBR1, PYCR2, GLB1, ATP7B, QTGAL, DDX39B, CARD10, PKD1P4, QKI, RNF114, SHPK,
TARDBP, PRELID3A, ZNF692, SAE1, ERN1, RANBP3, ITPR2, PIP5K1A, LCOR, DRC4, RPS4Y1, MARF1, PER2, TUBGCP6, BOK, MLLT6, CENPX, AGPS, STOML2, ZC3H7B, NID1, DMAP1, BOP1, RFC3, SLC46A1,
GK, TOP6BL, CUX1, AKR1B1, G3BP1, HARS1, CRLS1, RARS1, RRN3P3, MBD1, TRMT1, MVB12A, SNX9, TM9SF4, NFXL1, COPS7B, HAUS5, VAPB, B4GALNT4, EHMT2, SMG6, SLC12A7, PDE3B, USP9X, CNKSR1
